Organism: Homo sapiens
Source: Harmonizome dataset GO Biological Process Annotations 2015
Set type: biological process

Genes (34):
- BCL11B (BCL11 transcription factor B)
- ADAM17 (ADAM metallopeptidase domain 17)
- RAG1 (recombination activating 1)
- JMJD6 (jumonji domain containing 6, arginine demethylase and lysine hydroxylase)
- WNT1 (Wnt family member 1)
- MAFB (MAF bZIP transcription factor B)
- TP53 (tumor protein p53)
- B2M (beta-2-microglobulin)
- FZD7 (frizzled class receptor 7)
- BCL2 (BCL2 apoptosis regulator)
- DNAJA3 (DnaJ heat shock protein family (Hsp40) member A3)
- MPZL2 (myelin protein zero like 2)
- GLI3 (GLI family zinc finger 3)
- FZD5 (frizzled class receptor 5)
- PRKDC (protein kinase, DNA-activated, catalytic subunit)
- APC (APC regulator of Wnt signaling pathway)
- TCF3 (transcription factor 3)
- CTNNB1 (catenin beta 1)
- ZFP36L1 (ZFP36 like 1 zinc finger CCCH-type)
- ZBTB1 (zinc finger and BTB domain containing 1)
- RAG2 (recombination activating 2)
- RIPK3 (receptor interacting serine/threonine kinase 3)
- FADD (Fas associated via death domain)
- SHH (sonic hedgehog signaling molecule)
- LIG4 (DNA ligase 4)
- FZD8 (frizzled class receptor 8)
- STAT5B (signal transducer and activator of transcription 5B)
- ZFP36L2 (ZFP36 like 2 zinc finger CCCH-type)
- RPS6 (ribosomal protein S6)
- CDK6 (cyclin dependent kinase 6)
- RORC (RAR related orphan receptor C)
- STAT5A (signal transducer and activator of transcription 5A)
- NKAP (NFKB activating protein)
- XRCC4 (X-ray repair cross complementing 4)

Gene list: t cell differentiation in thymus
The process in which a precursor cell type acquires the specialized features of a T cell via a differentiation pathway dependent upon transit through the thymus. (Gene Ontology, GO_0033077)
Link: http://amigo.geneontology.org/amigo/term/GO:0033077
